central nervous system myelin maintenance
Rattus norvegicus, Gene Ontology annotations

The process in which the structure and material content of mature central nervous system myelin is kept in a functional state.

Identifier: GO:0032286
Synonyms: central nervous system myelin sheath maintenance; myelin maintenance in central nervous system
Parent terms: is a myelin maintenance; part of central nervous system myelination
Aspect: biological process
Evidence codes: IBA biological aspect of ancestor; ISO sequence orthology; ISS sequence or structural similarity

Genes annotated directly (4):
- Clu (clusterin): involved in, ISS; ISO
- Pten (phosphatase and tensin homolog): involved in, ISO
- Myrf (myelin regulatory factor): involved in, IBA; ISO
- Fa2h (fatty acid 2-hydroxylase): acts upstream of or within, ISO | involved in, IBA
